Organism: Danio rerio
Source: FishEnrichr library GO Biological Process 2018
Set type: genes annotated to a Gene Ontology biological process

Genes (12):
tmem65, fgf8a, arnt2, nkx2, fntb, fhl1a, smo, tnnc1a, ltbp3, sap130a, tmem87b, smarca5

Gene list: cardiac ventricle development (GO:0003231)
